20605486
Mus musculus, miEAA, miRBase Pubmed precursor

microRNAs (7):
- mmu-let-7k
- mmu-mir-3473e
- mmu-mir-6537
- mmu-mir-6538
- mmu-mir-6539
- mmu-mir-6540
- mmu-mir-6541
